# regulation of collagen catabolic process

Organism: Gallus gallus
Source: Gene Ontology annotations
Aspect: biological process
Evidence codes: IEA electronic annotation

Any process that modulates the rate, frequency or extent of collagen catabolism. Collagen catabolism is the proteolytic chemical reactions and pathways resulting in the breakdown of collagen in the extracellular matrix.

Genes annotated directly (2):
- FAP (fibroblast activation protein alpha): involved in, IEA
- ITGB1 (integrin subunit beta 1): involved in, IEA

Identifier: GO:0010710
Synonyms: regulation of collagen breakdown; regulation of collagen catabolism; regulation of collagen degradation
Parent terms: is a regulation of catabolic process; is a regulation of collagen metabolic process
Regulates: regulates collagen catabolic process
